TG(22:4(7Z,10Z,13Z,16Z)/16:0/18:3(9Z,12Z,15Z))
Homo sapiens, Harmonizome dataset HMDB Metabolites of Enzymes

Link: http://www.hmdb.ca/metabolites/HMDB54660
Set type: metabolite
Association: protein-metabolite associations by manual literature curation
Measurement: association by literature curation

Genes (34):
CETP, P4HB, MOGAT3, PNLIP, MOGAT2, LIPA, MGLL, SLC27A1, PLB1, DGAT1, LIPE, CES1, PNLIPRP1, CEL, APOB, LIPF, APOC3, APOE, LPL, MTTP, LIPC, APOA5, CPT2, DGAT2, CD36,
LIPG, PNLIPRP2, PNPLA3, PNPLA4, CPT1A, MOGAT1, APOA1, APOA4, CPT1B
